# nucleosome binding

Organism: Dictyostelium discoideum
Source: Gene Ontology annotations
Aspect: molecular function
Evidence codes: IBA biological aspect of ancestor; IEA electronic annotation

Binding to a nucleosome, a complex comprised of DNA wound around a multisubunit core and associated proteins, which forms the primary packing unit of DNA into higher order structures.

Genes annotated directly (4):
- DDB_G0267732 (hypothetical protein): contributes to, IBA
- DDB_G0277941 (WD40 repeat-containing protein): contributes to, IBA
- hira (TUP1-like enhancer of split): contributes to, IBA
- isw (ATP-dependent chromatin-remodelling factor): enables, IEA

Genes annotated directly: enables, IBA (5):
arpF, ssrp1, spt16, DDB_G0284961, spt6

Further genes annotated to more specific terms (1):
- H1 (calmodulin-binding protein)

Identifier: GO:0031491
Parent terms: is a chromatin binding; is a protein-containing complex binding
Child terms with annotated genes: nucleosomal DNA binding (1)
